Organism: Homo sapiens
Source: Enrichr library PFOCR Pathways 2023
Set type: genes read from a pathway figure of a published paper
Resource: https://pfocr.wikipathways.org/

Genes (11):
AGT, EDA, EDAR, LEPR, LIFR, LTA, MPL, PRL, PRLR, SAG, TPO

Set: PMC7062075 F5
Study: PMC7062075
